Organism: Drosophila melanogaster
Source: Gene Ontology annotations
Aspect: biological process
Evidence codes: IMP mutant phenotype

Genes annotated directly (2):
- grk (gurken): involved in, IMP PMID:3107840
- spoon (spoonbill): involved in, IMP PMID:17492752

GO term: maternal determination of dorsal/ventral axis, ovarian follicular epithelium, germ-line encoded
Polarization of the ovarian follicle cells along the dorsal-ventral axis by a gene product encoded by cells of the germ line.
Identifier: GO:0008070
Synonyms: maternal determination of dorsal-ventral axis, ovarian follicular epithelium, germ-line encoded; maternal determination of dorsoventral axis, ovarian follicular epithelium, germ-line encoded
Parent terms: is a dorsal/ventral axis specification, ovarian follicular epithelium
